MHC-TLR7-TLR8 cluster (M146)
Homo sapiens, Blood transcription modules (Li and others, 2014)

Genes (17):
HLA-DPB1, HLA-DPA1, HLA-E, HLA-DRB1, HLA-DRA, HLA-B, HLA-F, CD74, HLA-A, TLR7, HLA-DRB4, HLA-G, HLA-C, TLR8, CD4, HLA-DQA1, HLA-DQB1
